Disease: Alzheimer's disease 1
Species: Danio rerio
Database: Alliance of Genome Resources disease annotations
Description: An Alzheimer's disease that has material basis in mutation heterozygous mutation in the APP gene, which encodes the amyloid precursor protein, on chromosome 21q21.
Identifier: DOID:0080348
Synonyms: AD1; Alzheimer's disease 1, early onset; Alzheimer's Disease Type 1; Alzheimer disease 1; Alzheimer disease type 1; early-onset familial form of Alzheimer disease
Parent terms: is a autosomal dominant disease; is a Alzheimer's disease
Evidence codes: IEA electronic annotation

Associated genes (13):
- appa (amyloid beta precursor protein a): implicated via orthology, IEA based on APP (Hsa), Appl (Dme)
- appb (amyloid beta precursor protein b): implicated via orthology, IEA based on APP (Hsa), Appl (Dme)
- bace1 (beta-secretase 1): implicated via orthology, IEA based on BACE1 (Hsa)
- epx (eosinophil peroxidase): implicated via orthology, IEA based on MPO (Hsa)
- klc1a (kinesin light chain 1a): implicated via orthology, IEA based on Klc (Dme)
- klc1b (kinesin light chain 1b): implicated via orthology, IEA based on Klc (Dme)
- klc2 (kinesin light chain 2): implicated via orthology, IEA based on Klc (Dme)
- klc3 (kinesin light chain 3): implicated via orthology, IEA based on Klc (Dme)
- mapta (microtubule-associated protein tau a): implicated via orthology, IEA based on MAPT (Hsa)
- maptb (microtubule-associated protein tau b): implicated via orthology, IEA based on MAPT (Hsa)
- mpx (myeloid-specific peroxidase): implicated via orthology, IEA based on MPO (Hsa)
- plaua (plasminogen activator, urokinase a): implicated via orthology, IEA based on PLAU (Hsa)
- plaub (plasminogen activator, urokinase b): implicated via orthology, IEA based on PLAU (Hsa)
